Nephrogenic diabetes insipidus
Homo sapiens, Enrichr library Rare Diseases GeneRIF Gene Lists

Set type: genes associated with a disease
Resource: https://www.ncbi.nlm.nih.gov/gene/about-generif

Genes (14):
ADRA2A, ADRA2C, AQP1, AQP2, AQP3, AQP5, AQP8, ARHGAP4, AVP, AVPR2, DERL1, SLC12A1, VCP, VPS33B
